Organism: Homo sapiens
Source: ChEA3 tissue library, hematopoietic
Content: genes co-expressed with the factor in samples of this tissue

Co-expressed genes (300):
OR4K4P, OR2Q1P, RP4-581O6.1, RP4-669B10.6, TCEAL4P1, RP11-357G3.2, RPL36P18, RP11-729L2.2, C3orf80, GLI4, RP11-419N10.5, OSTCP6, RPS29P24, F8A1, RPL36P19, DFFBP1, GDI2, BCO1, HMGB3P9, AC105402.3, UPF3AP3, AC005102.1, SLIT1, AC004461.4, NFU1P1,
SEPHS1P7, ASCL2, SHLD1, BAK1P2, HSBP1P1, MESTP4, CLTA, AC008834.2, RP11-341G5.2, KB-1592A4.16, AC012065.5, AC005838.2, PALS2, SMARCE1P5, CIT, TLK2P1, TBCAP1, ZNF142, LPCAT2, BCKDK, AC004987.9, RP11-314A20.1, RMP64, KLHL12, TAB2,
RP11-399N22.3, BCL7B, PTMAP6, RP11-274B21.5, VAMP2, URI1, ABCF3, RP11-45D17.1, ULK3, POU3F2, PSMC1P5, DSCC1, HMGN2P39, ANG, SRGAP2D, TEX13D, UBE2Q2P6, ANXA2P2, RBPJP6, RUNX2, CEP15, MACROH2A1, GNPDA2, UGP2, FCER1A,
MIIP, DOK1, RP11-298A10.2, MARK2, NUP62, KLHL42, AMIGO3, DGKZP1, CHTF18, DGAT2L7P, GNB1, B4GAT1, GTF3C5, RAC2, POFUT2, PELP1, ATP5F1AP8, ENO4, RP11-526I8.2, RHOT2, NLGN3, BCL2L11, RP3-522D1.2, RP11-480N24.4, RP11-561N12.2,
YWHAEP7, RPS6KA4, PRSS42P, SEPHS1P4, ILF3, RP11-764I5.1, PRR12, ARHGDIA, PPP6R1, RNASE6, CTD-2122P11.1, GPD1, AC074367.1, PRMT7, DHH, LRRIQ3, GNAI2, HNRNPUL2-BSCL2, PPP2CB, SF3A1, SRP68P1, RTL5, RTKN, RPL31P7, OR51M1,
ZMIZ1, RPL12P47, BAK1P1, RNF25, MTA1, FKBP4, HSPA8P7, BANF1, ZNF512B, CBFA2T3, RP4-654C18.1, EIF5A2P1, CAPNS1, RP11-347H15.3, TMEM109, HACL2, RRS1, RP11-600G3.1, EWSR1, CFL1, MADD, ATXN2L, RTN4R, STK11IP, HNRNPUL1,
STK39, EIF4H, LILRA4, AC073063.10, PHB1P20, CIC, PFN1, AP000344.4, HMGB3P10, INPP5D, MTCO1P11, RP11-284B18.3, AC018865.5, TNRC18, RP11-42O15.2, UBE2R2, CEMP1, PDHA1, NOTCH1, MYH9, GMEB2, AKT1, PIP5K1C, RP13-672B3.2, CTD-2528L19.3,
NHERF1, C1QTNF7, RPL23AP41, DGKZ, MSN, POLR2A, RP11-497H16.8, OGFOD1, FGD3, CCDC92, RP11-172C16.4, RPL23AP19, ZNF316, CMIP, MOGS, SF3A2, HSPE1P27, RP11-483K5.2, PM20D2, NRROS, TTYH3, IDH2, UNC13D, KCNAB2, FBXL19,
POLHP1, MAZ, LMO2, SH3GL1P1, ACADVL, SH3RF1, BUB1B, SRRM2, UBA1, RAI1, IPO7, TACC3, PLXND1, GRK2, POM121, GRAMD4, SRP68P2, RALY, MC1R, ZNF628, PPP1R9B, TGFB1, CDK9, CHD3, SUPT5H,
ENKD1, NDUFAF7, TSC22D4, TLN1, KHSRP, NEURL4, RP11-229C3.4, APH1A, DNAJC25-GNG10, KMT2D, RGP1, ATAD3A, NPEPL1, GANAB, SPCS2P1, ERF, ACTB, KRT18P18, PPP2R5A, WAS, RP1-13D10.5, HNRNPA1P14, IPO7P2, CALM3, WIPF1,
TRA2B, VAC14, RHOA, NCOR2, RPL28, CTDSPL2, SYNGAP1, DNAI7, GIMAP4, ARL6IP6, RP11-326A19.5, GRIK5, SRRT, THOC5, PRMT2IP, DCAF15, SDF4, JKAMP, CSNK1G2, AC004938.5, LCP1, AC004159.1, HCFC1, PTBP1, LSP1,
WDR82, FBRS, ANAPC2, HNRNPK, RAB7A, RP3-514P16.1, SEPHS2, USP5, SH3BP1, HDAC10, AMYP1, EFHD2, HTT, CLSTN1, BAK1, CRYM, RP1-161C16.1, INPPL1, GIT1, COX6CP17, RPL31, PIGC, RPLP2, NUTF2P3, SMARCD1

Transcription factor: ZNF362 (zinc finger protein 362)
